Transcription factor: ZNF705G (zinc finger protein 705G)
Species: Homo sapiens
Database: ChEA3 tissue library, lymphatic
Content: genes co-expressed with the factor in samples of this tissue

Co-expressed genes (300):
HOXB8, CLDN11, CACNG6, SNCB, RP11-760D2.7, TCP11, MFRP, ROBO4, WNK4, TRIML1, POLR3G, MAPK6P4, CTD-2135J3.4, ANO4, PSMD12P1, PTX3, FRMD4A, EHD2, KHSRPP1, GARIN5B, SMURF2, COL13A1, HMGA1P1, FTH1P15, AC009065.1,
SNRPEP4, PSMD4P1, ADGRL4, DDAH1, RP11-403B2.10, AC005740.3, GKN2, IGF2BP2, ANKRD33, PRSS23, RPSAP73, MRPL50P2, ABC12-47964100C23.1, ATP6V1G3, COX6A1P2, RP13-444K19.1, HHIP, LGALS16, RP11-275A14.1, RP11-76E16.2, GARIN2, LAMP3, STATH, CHCHD4P4, HMGN2P6,
LRRC71, HMGB3P6, PODXL, PLBD2, ZC3H7B, FKBP1A, RPL13AP5, RPL37P6, RPL6P27, ASAP1, RP11-101E5.7, CUBNP2, SORBS2, HSP90AB2P, AF228730.13, SSX2B, KCTD8, HSPE1P3, RP11-334A14.2, GS1-184P14.2, TUBB2BP1, PEAR1, RP11-212D19.4, CCNYL1, RHOT1P3,
SUMO1P4, RCN1P1, GAL, TBX1, GPR4, EPHB2, CACNG7, RPS26P6, NAP1L1P1, PDGFB, TTC29, TNFSF18, SLC2A7, FABP5P7, HMGA1, RP11-3J10.7, ANP32AP1, ANKRD1, HERC2P7, OR7E39P, CDH5, PVR, FKBP1C, CKS1BP3, HOXD1,
ABBA01000934.1, RP11-989E6.13, HOXA4, COX20P1, RP11-597A11.4, RPL36AP55, RP11-386G11.11, RP11-510M2.7, GNAI2, HES2, NT5E, RAB5C, CLIP3, RANP1, BMP4, TMEM88, CDK2AP1, ESX1, RP11-1012A1.7, TPM4, C8orf48, RET, RALA, TULP3, RAI14,
ULBP2, PDPN, AC104843.3, E2F6P2, ENKUR, CLDN24, RWDD4P2, RPL36AP41, BCAR1P2, PRR11, CTD-2269E23.2, RGS4, MFAP2, BCAR1, CERS1, TCF15, EDN1, ZNF185, EIF2AP4, NYAP1, AC113404.1, BNC1, PEA15, CEP55, RPS26P15,
ANKRD26P1, PCNPP3, GBX2, C1GALT1P2, RP11-700P18.1, PPATP1, PLAC1, RP3-399J4.2, TSPY5P, MCAM, RP11-466H18.1, RP11-174O3.1, SEC14L1, SCN5A, LRRC38, KRTAP10-4, TSPAN18, TMEM233, GABBR2, S100A3, GLCE, RP11-332P22.2, APLN, STK32B, UBTFL5,
NEK2P2, CPNE2, MARCKS, RP11-564C24.1, RP11-395L14.13, CCIN, MANSC1, ZSWIM5P3, MMP1, RP11-322E11.6, ADAMTSL1, CTD-2530H12.5, PSG4, STOML3, MARCHF4, TXNDC2, RP13-254B10.1, UBE2SP1, KIF3C, FAM27E2, NHSL1, CDC27P3, CCDC63, HOXA2, PLXNA2,
DKK1, GREB1L, SNRPFP1, RPSAP52, HMGA2, CD99, CALM2P1, OR52A1, NUS1P4, IPO7, SEPTIN10P1, SLC22A6, SLC4A11, RP11-436H11.1, ARSJ, SPEM2, CTD-2666L21.3, CDC27P2, HOXA11, AWAT2, RHOQP3, EIF3FP1, TNRC18P2, NRARP, E2F7,
FAM120A, CHORDC2P, RAD23BP3, OR10G4, NOMO3, MSANTD3, PSG8, DNAJB4, FABP5P10, RPL36AP15, RP11-548K12.10, MT-ND6, CFAP161, OR1A2, OTOF, RP11-24M17.5, EIF4EP3, FTMT, RP11-137J7.3, RP11-805F19.4, ENG, GEMIN8P2, NLN, PCDHGA11, TSLIG3A,
OTOGL, MCFD2, GAB4, RP11-640N20.9, ANLN, KRTAP10-10, ASAP2, WASF1, OR8U3, RP11-889L3.4, ABI3BP, PALM2AKAP2, GCLM, RTN4, SETP12, EI24P4, TEX13A, CTD-2008P7.5, AC098817.5, SETP7, ITGA6, NOVA2, PRAMEF6, KRTAP10-11, ANP32CP,
GOLGA2P1, PROCR, BCAR1P1, RP11-752P2.2, ABCA3, HMGB1P4, NTSR1, POM121L12, LL0XNC01-221F2.2, KDELR1, CTAGE16P, FOXO1B, ANXA2P1, LIMS1, RP11-37J13.1, FDX1P1, SH3GL1, POM121L2, OR5K3, ANKRD26P2, MYCT1, CEACAM18, TTYH3, SEPHS1P6, TEKTL1
